Organism: Homo sapiens
Source: Rat Genome Database disease ontology annotations
Evidence codes: EXP inferred from experiment; IAGP association of genotype and phenotype

Genes annotated directly (1):
- IRGM (immunity related GTPase M): EXP from CTD; IAGP from ClinVar; IAGP from OMIM

Disease: inflammatory bowel disease 19
An inflammatory bowel disease that has material basis in variation in the chromosome region 5q33.1.
Identifier: DOID:0110890
Synonyms: IBD19; inflammatory bowel disease (Crohn disease) 19
Parent terms: is a monogenic disease; is a inflammatory bowel disease
